Relations of Homo sapiens HS2ST1 in MSigDB transcription factor motif sets, through Pathway Commons

HS2ST1 has its expression controlled by CEBPG; MIF; RFX1; SP1; ZBTB14; ZIC3.